Exophthalmos MP:0002750
Mus musculus, Enrichr library MGI Mammalian Phenotype Level 4 2024

Set type: genes associated with a phenotype
Resource: http://www.informatics.jax.org/

Genes (20):
Abca5, Alkal2, Cisd2, Ddr2, Fgf9, Fgfr2, Foxf2, Gcn1, Itgb1bp1, Lhfpl2, Lmna, Map3k1, Mmp14, Mthfr, Pdcd1, Sh3pxd2b, Snrnp200, Tcof1, Tpo, ZNF469
